Serine/threonine-protein kinase cot (COT)
Therapeutic Target Database, clinical trial target

Gene: MAP3K8
Synonyms: Tumor progression locus 2; TPL-2; Proto-oncogene c-Cot; Mitogen-activated protein kinase kinase kinase 8; ESTF; Cancer Osaka thyroid oncogene; COT
EC number: EC 2.7.11.25
Function: Required for lipopolysaccharide (LPS)-induced, TLR4-mediated activation of the MAPK/ERK pathway in macrophages, thus being critical for production of the proinflammatory cytokine TNF-alpha (TNF) during immune responses. Involved in the regulation of T-helper cell differentiation and IFNG expression in T-cells. Involved in mediating host resistance to bacterial infection through negative regulation of type I interferon (IFN) production. In vitro, activates MAPK/ERK pathway in response to IL1 in an IRAK1-independent manner, leading to up-regulation of IL8 and CCL4. Transduces CD40 and TNFRSF1A signals that activate ERK in B-cells and macrophages, and thus may play a role in the regulation of immunoglobulin production. May also play a role in the transduction of TNF signals that activate JNK and NF-kappa-B in some cell types. In adipocytes, activates MAPK/ERK pathway in an IKBKB-dependent manner in response to IL1B and TNF, but not insulin, leading to induction of lipolysis. Plays a role in the cell cycle. Isoform 1 shows some transforming activity, although it is much weaker than that of the activated oncogenic variant.

Drugs by highest clinical status
Phase 1: GS-5290
